# autosome

Organism: Homo sapiens
Source: Harmonizome dataset COMPARTMENTS Text-mining Protein Localization Evidence Scores
Set type: cellular component
Association: protein-cellular component associations from automated text-mining of biomedical literature
Measurement: association by text-mining

Any chromosome other than a sex chromosome. (Gene Ontology, GO_0030849)

Genes (211):
SRY IKBKG PTER GABRB1 MPZ IGKV1D-42 PMP22 CCDC57 TEX13B COP1 FTHL17 TEX13A PLD5 ZNF75A OR6C2 ZFY DACH2 PGK1 HPRT1 ADAMTS19 DMRT1 KBTBD2 DDX3Y UQCC1 DGAT1
SNX22 XPNPEP2 GJB1 DAZ2 DAZ1 ZGPAT DDX3X GABRA4 APRT CD99L2 HSFY1 HSFY2 POF1B MCEE DAZL LGI4 G6PD CHCHD7 SERPINA6 KDM5D LHX4 MTRR LRFN1 HAGH ARX
PNPLA8 GABRA3 ESD MYL4 DMD PDHA2 SLC39A5 SOX3 ISX H4C6 H4C4 H4C2 H4C1 H4C5 H4C12 H4C3 H4C11 H4C9 H4C8 H4C15 H4C14 H4C16 H4C13 IL3RA ZFX
IRX6 TSPY3 TSPY10 FMR1 FLRT2 SULT2B1 PAPPA2 NF2 LSM5 CSF2RA TOX RBMXL1 CLEC12A IRX3 LHX9 CTTNBP2 MSL2 USP9Y FOXL2 ZIC3 DYNLT3 CEP170 IQSEC2 SCAI PIGG
MECP2 LHX1 RPL23A SNRPN ALAS2 OCRL NPY2R RBMX JPT1 CD99 ESCO2 PRCD PGK2 CYP20A1 DUSP8 ATP7A KLF8 PPP1R10 DLG3 SLC25A31 AR JMJD6 MLH1 OTC SCN1B
ZCCHC7 CDKL5 POLL RBMY1A1 YWHAH STS ECHS1 KCNK6 IDS PRB3 RXFP2 MYBL1 CBX2 RPS4X CLDN14 ACKR1 PDE6B UTY WNT6 RB1 RPS4Y1 HTR1F PIM3 SLC25A6 GNPDA1
APPL1 MPIG6B COL4A6 PLAG1 MSL3 PIGN NOTUM IL9 NTRK2 NLRP12 KDR ATG4C CYB5A TMPRSS6 HFM1 TSPY1 DDN LDHA ABCA12 PDE3A CYP17A1 NPHP4 NEUROG3 MORF4 RSPO1
UBE4A LGI1 PGRMC1 PRLH OCA2 SALL1 FGF9 PIM2 PDHA1 SNX13 DSE WNT10A NPHP1 SALL4 SLCO1C1 GJA8 CDR2 RAD51 TNXB HMOX2 PRM2 NECTIN2 AGO2 BMP15 OPRL1
GNRH1 ENPP1 SULT1E1 YARS1 MNT CWC15 WWOX EGR2 OLR1 MDH1 PGD
